Organism: Homo sapiens
Source: Probes & Drugs

Targets (4):
- KDR (kinase insert domain receptor): biochemical pActivity 7.02
- FLT1 (fms related receptor tyrosine kinase 1): biochemical pActivity 6.66
- FLT3 (fms related receptor tyrosine kinase 3): biochemical pActivity 8.06
- FLT4 (fms related receptor tyrosine kinase 4): biochemical pActivity 7.64

Compound: FLT3-IN-19
